cystinosis
Rattus norvegicus, Rat Genome Database disease ontology annotations

A lysosomal storage disease characterized by the abnormal accumulation of cystine in the lysosomes. It follows an autosomal recessive inheritance pattern and that has material basis in mutations in the CTNS gene, located on chromosome 17.

Identifier: DOID:1064
Synonyms: CTNS; cystine diatheses; Cystine Diathesis; Cystine Disease; cystine diseases; Cystine Storage Disease
Parent terms: is a autosomal recessive disease; is a lysosomal storage disease
Child terms with annotated genes: Infantile Nephropathic Cystinosis (1); Cystinosis, Late-Onset Juvenile or Adolescent Nephropathic Type (1); Abderhalden-Kaufmann-Lignac Syndrome (1); Cystinosis, Ocular Nonnephropathic (1)
Evidence codes: IMP mutant phenotype; ISO sequence orthology; ISS sequence or structural similarity

Genes annotated directly (2):
- Slc66a1 (solute carrier family 66 member 1): ISO from ClinVar PMID:25741868
- Ctns (cystinosin, lysosomal cystine transporter): IMP PMID:35695380; ISO from OMIM; ISO from ClinVar PMID:10068513; 6 more | susceptibility, ISO PMID:9537412 | treatment, ISO PMID:18578013
